# chemical compound accumulation: increased (UDP-D-glucose)

Organism: Saccharomyces cerevisiae S288C
Source: Saccharomyces Genome Database phenotype annotations

Genes whose perturbation gives this phenotype (3):
- PPG1 (putative serine/threonine-protein kinase PPG1): null, classical genetics, glucose-replete | post-diauxic, significant increase in the steady-state levels of UDP-glucose, a storage carbohydrate and cell wall PMID:38452140
- FAR8 (Far8p): null, classical genetics, glucose-replete | post-diauxic, significant increase in the steady-state levels of UDP-glucose, a storage carbohydrate and cell wall PMID:38452140
- FAR11 (Far11p): null, classical genetics, glucose-replete | post-diauxic, significant increase in the steady-state levels of UDP-glucose, a storage carbohydrate and cell wall PMID:38452140

Parent terms: is a chemical compound accumulation: increased
